Compounds and their targets, DGIdb
Organism: Homo sapiens

T-0632: GLP1R (inhibitor; GuideToPharmacology)
[125I]EXENDIN-(9-39): GLP1R (inhibitor; GuideToPharmacology)
LSN3318839: GLP1R (modulator; GuideToPharmacology)
BETP: GLP1R (modulator; GuideToPharmacology)
SAN-134: GLP2R (TTD)
GLEPAGLUTIDE: GLP2R (TTD, TdgClinicalTrial)
FE 203799: GLP2R (agonist; ChEMBL)
TEDUGLUTIDE: GLP2R (agonist; ChEMBL, GuideToPharmacology, TTD)
ELSIGLUTIDE: GLP2R (agonist; ChEMBL, TTD)
GLUCAGON-LIKE PEPTIDE 2-(3-33): GLP2R (agonist; GuideToPharmacology)
GLP-2 ANALOGUE 10: GLP2R (agonist; GuideToPharmacology)
APRAGLUTIDE: GLP2R (agonist; GuideToPharmacology)
GLUCAGON-LIKE PEPTIDE 2: GLP2R (agonist; GuideToPharmacology)
(12E,20Z,18S)-8-HYDROXYVARIABILIN: GLRA1 (DTC); GLRA3 (inhibitor; GuideToPharmacology)
D-SERINE: GLRA1 (TTD); GRIN1 (TTD)
PMBA: GLRA1 (inhibitor; GuideToPharmacology); GLRA2 (inhibitor; GuideToPharmacology)
BILOBALIDE: GLRA1 (inhibitor; GuideToPharmacology); GLRA2 (inhibitor; GuideToPharmacology); GLRB (inhibitor; GuideToPharmacology)
GINKGOLIDE X: GLRA1 (inhibitor; GuideToPharmacology); GLRB (inhibitor; GuideToPharmacology); GLRA2 (inhibitor; GuideToPharmacology)
CYANOTRIPHENYLBORATE: GLRA2 (blocker; GuideToPharmacology); GLRA1 (blocker; GuideToPharmacology)
PSOROMIC ACID: GLS (DTC)
CEFQUINOME: GLS (DTC)
GARENOXACIN: GLS (DTC)
CARBENICILLIN INDANYL: GLS (DTC)
NAFCILLIN SODIUM: GLS (DTC)
CEFATRIZINE: GLS (DTC)
CEFAMANDOLE NAFATE: GLS (DTC)
CEFMETAZOLE SODIUM: GLS (DTC); POLH (DTC)
ABIETIC ACID: GLS (DTC); RARA (DTC); PPARG (DTC)
6-DIAZO-5-OXO-L-NORLEUCINE: GLS (NCI); DDIT3 (NCI)
PMID30273516-Compound-1: GLS (TTD)
PMID30273516-Compound-22a: GLS (TTD)
PMID30273516-Compound-40: GLS (TTD)
PMID30273516-Compound-12: GLS (TTD)
PMID30273516-Compound-13: GLS (TTD)
PMID30273516-Compound-14: GLS (TTD)
PMID30273516-Compound-22b: GLS (TTD)
PMID30273516-Compound-41: GLS (TTD)
PMID30273516-Compound-37: GLS (TTD)
PMID30273516-Compound-38: GLS (TTD)
PMID30273516-Compound-15: GLS (TTD)
